Organism: Homo sapiens
Source: ChEA3 tissue library, liver
Content: genes co-expressed with the factor in samples of this tissue

Co-expressed genes (300):
RP5-1168A5.1, OC90, FGF4, KRT31, FGF9, PHOX2A, AMBN, FGF17, SOCS2P2, KRT35, SP6, FGF8, RSPO2, TMEM248P1, RPRML, NMNAT1P3, GPR83, RPL36AP26, RP11-302F12.1, RPL34P27, KB-1410C5.4, HRC, SP9, RP11-300I6.5, TIMM9P3,
RPL30P1, RPS28P7, NKAIN4, RP11-563H6.1, BMP7, SP7, MUSTN1, OR7E4P, NKX2-8, GABRA3, SORCS3, FGF3, WIF1, SEZ6L, RP11-263K19.8, MSX2, MSX1, TMEM132C, RPL30P10, RPL23, MFAP2, DLX3, STRA6, FEV, SCT,
CTD-2206G10.2, ART5, RPS4XP3, IGDCC3, TWIST1, ISM2, NOTUM, RPL37A, CTB-49A3.1, FAAP20, EN1, PTGDR2, RP5-1116H23.1, GAP43, ARL5AP2, HABP4, RP11-245G13.1, RP11-452N17.1, CNMD, TBC1D3H, LRATD1, DLX6, TIMP1, ITGA10, ATP6V1B1,
SALL4, GNG4, ISL1, CDRT4, RP11-703I16.3, GAS1, RP11-101E5.7, ATP1A2, LMCD1, RPSAP12, PDGFRL, DQX1, MYCN, CEMP1, ANKRD13D, TMEM98, SSC4D, ISYNA1, THEM7P, LIMS4, TP63, MACROH2A2, SHISA6, GPM6B, FBXO32,
CNTROB, HMHB1, CYGB, DLG4, HPSE2, TEX38, OR1G1, STAC2, RPS7, RNF122, SSUH2, PMS2CL, NOX3, PRRX1, NOP53, HTRA3, EDN3, KCNK16, ADAMTS7, NSUN5P2, RP11-159D12.5, RP11-466H18.1, RBMXL2, FGF20, POLR1D,
CPXM1, KRT43P, AARSD1, HOXA3, DCN, CHST1, RP3-468K18.5, CD8B, RANGRF, FGF18, CCNB1IP1, ZNF581, PLTP, HAS2, TCEAL5, RPL13P12, KRT39, POMC, RPS20, RP11-344N17.6, SMARCD3, OLIG3, NODAL, ARHGAP44, TMEM101,
RPS8, ATP5PBP7, FTLP15, OSR2, RP11-215A21.2, NOTCH3, SPTLC1P2, ARHGEF19, CCN4, GPX7, BAMBI, COL9A3, RPL32, RFX8, CPA2, IGLL3P, LIX1, RPS20P35, CPNE1, FADS3, PLD3, DCSTAMP, KRT28, NRP2, RP11-344N17.11,
CRABP1, KCNU1, IL24, POSTN, FBLN1, ZNF362, OLAH, ERHP1, PCDHB10, ASPSCR1, ZNF414, RPL26P37, RP11-161H23.8, IL17RD, CTD-3141N22.1, RPL12P8, GNB3, WDR86, AC009506.2, COL6A2, TSPAN11, TUBG2, BOC, GFPT2, DDX43P1,
SOX8, CERS5, RP5-1106H14.1, PCDHB2, CILP, PTCH1, CYCSP35, PMP22, RP11-346J10.3, RP11-451O18.1, SMAD7, KRTAP5-4, AJAP1, MYBPH, RP11-146N23.1, RPL3, RBMXL3, ZNF423, NEK8, RP11-51L5.1, B4GAT1, SERPINE2, NPHP1, SMTNL2, KRT32,
KB-1247B1.1, MESTP2, GPX5, CILP2, OR7E158P, CTD-3018O17.5, ASCL2, SUMO2P6, KXD1, GS1-111G14.1, RP11-435I10.5, TBKBP1, PSMC1P5, DRC11, RP11-451G4.2, PCOLCE, TRH, RP11-185O21.1, RP11-584P21.4, RP13-585F24.1, RPS29, FAF2P1, WBP1, RP11-54I5.1, COL26A1,
TFAP2B, RP5-1121H13.1, ELP5, AC104297.1, RCN3, IGFBP5, MTCYBP15, MAPK6P4, CRH, RP11-308D16.1, CHKA, ZNF284, RP3-425C14.7, BLMH, ERMN, RPL34P18, RP11-708H21.1, SLC7A4, VAMP2, ZSCAN23, CCDC184, LDLRAD2, DKKL1, RPL18A, MIER2,
BHLHE23, GAL3ST3, XYLT1, H1-10, NT5C3B, ASIC1, SCUBE3, TMEM119, RP9, EIF2B4, APOD, GPR173, RPL35A, ATP4A, RP11-358L22.2, HTATSF1P1, EGFL6, FRS3, KCNN1, RPL9P16, MRPL10, POGLUT2, KRTAP10-5, PLA2G2E, UBTFL9

Transcription factor: DLX5 (distal-less homeobox 5)
